# DNMT3A human

Organism: Homo sapiens
Source: Enrichr library TRRUST Transcription Factors 2019
Set type: curated targets of a transcription factor
Resource: https://www.grnpedia.org/trrust/

Genes (9):
- SFRP1 (secreted frizzled related protein 1)
- CDKN1A (cyclin dependent kinase inhibitor 1A)
- SFRP5 (secreted frizzled related protein 5)
- IGFBP3 (insulin like growth factor binding protein 3)
- JUP (junction plakoglobin)
- CDKN2A (cyclin dependent kinase inhibitor 2A)
- POU5F1 (POU class 5 homeobox 1)
- SETDB1 (SET domain bifurcated histone lysine methyltransferase 1)
- CDH6 (cadherin 6)
